Organism: Caenorhabditis elegans
Source: WormBase anatomy annotations

Genes expressed here (4):
- egl-18 (Putative transcription factor egl-18): WBPaper00004833
- elt-6 (Transcription factor elt-6): WBPaper00004833
- hcp-3 (Histone H3-like centromeric protein hcp-3): uncertain, WBPaper00005281
- ten-1 (EGF-like domain-containing protein;Teneurin-1;Tox-GHH domain-containing protein): WBPaper00025239

Genes expressed here: enriched, WBPaper00061340 (299):
R01H2.8, rbm-39, C45G7.4, dyf-5, metl-9, tmem-189, fbxb-69, nape-2, Y75B8A.18, hlh-14, wdr-60, sgo-1, osm-5, C06E1.1, C01G12.16, C04A11.2, unc-119, ZC13.2, syd-9, ZK973.9, mks-3, mix-1, rab-10, rig-5, bbs-9,
Y34D9A.8, F42H11.1, ttc-5, his-24, dyf-1, fbxc-20, ztf-22, F58F9.1, hsp-1, F59B10.2, unc-83, fbxa-81, rdl-1, ZK1098.3, ifta-2, ola-1, daf-41, ceh-90, C18D11.7, rab-28, Y55D5A.1, spd-5, Y17D7B.10, ttx-1, ZK682.7,
src-2, egl-46, F28H1.1, rgs-9, Y39E4B.11, zig-10, fbxb-18, ifta-1, cnnm-1, tmem-107, F44E5.4, rsa-1, tag-342, M01D1.12, fmi-1, amx-1, F13E9.11, F54E7.9, B0035.21, C06E7.4, osm-1, K02B12.2, tag-4, pros-1, ift-81,
Y45G5AM.7, Y53G8AM.7, hsp-16.48, cutl-29, T24E12.11, C43H6.6, tctn-1, ctf-8, dnj-7, alr-1, rsp-2, tbb-4, let-765, sax-7, hil-3, capg-2, mks-6, dyf-3, erh-2, egl-1, phac-1, F16B4.7, rpn-11, dro-1, F38B7.3,
T28D9.1, orc-1, fsn-1, daf-10, hil-2, C17E4.1, ilcr-2, ZK809.5, ift-20, famh-161, nssp-75, wars-1, ccpp-1, ceh-37, ceh-57, F44E5.5, zen-4, ccep-97, ZK813.5, ZC21.10, C17H11.2, F33H2.3, bbs-2, W04A8.3, rsp-1,
Y39E4B.10, B0432.9, ari-1.4, cec-8, fbxb-106, unc-101, osm-6, hsp-110, cdk-1, hcp-2, Y50C1A.2, tipn-1, M01B12.4, fbxa-51, Y56A3A.30, Y49F6B.8, attf-2, xbx-4, atg-10, Y17G9B.2, C23F12.4, nphp-1, bbs-4, osm-12, mut-7,
che-11, che-10, T02E1.8, B0205.8, R07E5.17, cyk-4, F49B2.9, fbxb-88, dyf-13, F33E2.5, aqp-12, htz-1, arl-3, phf-33, ptp-1, arrd-4, daf-16, C03C10.2, cey-4, ral-1, Y67H2A.10, npp-26, C44B11.1, lron-11, ced-3,
his-60, T09B9.1, tbb-1, ptc-1, ife-1, lact-7, ccep-290, sea-2, div-1, mks-5, skr-16, top-2, hel-1, K04F10.2, cav-1, C24H12.1, F46H5.5, let-504, Y54G9A.5, dpy-27, C06E2.1, dyf-2, skr-20, ift-139, mis-12,
unc-39, lntl-1, rpb-3, F55D12.1, riok-1, T04D3.5, hmg-1.2, T24E12.2, fbxb-19, F09G2.8, kola-3, fbxb-45, arrd-1, dylt-2, sto-1, Y40B10A.9, ensa-1, F46H5.3, brd-1, F08C6.5, K11H12.7, rpi-2, tbcb-1, fbxc-15, nud-1,
fbxc-50, T24E12.1, bbs-1, F53G12.4, oma-1, C40A11.6, inpp-4B, arl-6, AH9.3, cec-5, npp-16, nphp-4, mapk-15, C17E4.2, bbs-5, F54D5.5, maph-9, ift-74, dyf-7, T28C12.6, F36H9.7, tbca-1, mcm-4, C17B7.9, T02G5.3,
che-13, olrn-1, mksr-2, gasr-8, T09B4.2, mtm-5, F48E3.9, mks-2, Y54F10AR.1, swsn-9, rsa-2, aph-2, C17E4.19, igcm-1, mls-2, tmem-231, vab-2, daf-7, F48E3.6, trpa-1, tmem-17, swsn-4, bam-2, unc-33, talp-3,
prp-19, jbts-14, T24E12.13, C49F5.5, che-2, ccep-135, F54D5.9, hlh-3, C54G6.2, daf-19, fbxb-70, mks-1, unc-84, dyf-11, C33A12.4, C03C10.5, knl-2, K04B12.2, bra-1, K07C11.10, lst-2, dgk-1, fbxb-100, fkh-8

Structure: ABplaapappp
embryonic cell
Identifier: WBbt:0006387
Parent terms: is a embryonic cell
